SET (Homo sapiens): relations recorded in curated interaction databases

SET interacts with AAGAB (IntAct) [PMID 28877994]; AAK1 (IntAct) [PMID 28877994]; AAR2 (BioGRID) [PMID 28515276]; AASDHPPT (IntAct) [PMID 28877994]; ABLIM1 (IntAct) [PMID 28877994]; ABT1 (BioGRID) [PMID 33961781]; ACAA1 (IntAct) [PMID 28877994]; ACADVL (HPRD) [PMID 16212417]; ACAT1 (IntAct) [PMID 28877994]; ACLY (IntAct) [PMID 28877994]; ACTB (IntAct/BioGRID/HPRD) [PMID 16212417, 17309103, 35831314]; ACTC1 (IntAct/BioGRID) [PMID 28877994, 30890647]; ACTG1 (IntAct/HPRD) [PMID 16212417, 28877994]; ACTG2 (HPRD) [PMID 16212417]; ACTL8 (IntAct) [PMID 28877994]; ACTN1 (IntAct) [PMID 28877994]; ACTN4 (IntAct/HPRD) [PMID 16212417, 28877994]; ACTR1A (IntAct) [PMID 28877994]; ACTR2 (IntAct) [PMID 28877994]; ACTR3 (IntAct) [PMID 28877994]; ADA (IntAct) [PMID 28877994]; ADD1 (IntAct) [PMID 28877994]; ADD3 (IntAct) [PMID 28877994]; ADRM1 (IntAct) [PMID 28877994]; AGO2 (IntAct) [PMID 28877994].
SET interacts with AGR2 (BioGRID) [PMID 31436131]; AHCY (IntAct) [PMID 28877994]; AHNAK (IntAct) [PMID 28877994]; AHSA1 (IntAct) [PMID 28877994]; AIMP1 (IntAct) [PMID 28877994]; AIMP2 (IntAct) [PMID 28877994]; ALB (HPRD) [PMID 16212417]; ALDOA (IntAct) [PMID 28877994]; ALPG (IntAct) [PMID 28877994]; ALPI (IntAct) [PMID 28877994]; ANP32A (BioGRID/HPRD) [PMID 11163245, 11909973, 17142970]; ANP32B (HPRD) [PMID 16212417]; ANXA2 (IntAct) [PMID 28877994]; ANXA7 (IntAct) [PMID 28877994]; AP1B1 (IntAct) [PMID 28877994]; AP1G1 (IntAct) [PMID 28877994]; AP1M1 (IntAct) [PMID 28877994]; AP1M2 (IntAct) [PMID 28877994]; AP2A1 (IntAct) [PMID 28877994]; AP2A2 (IntAct) [PMID 28877994]; AP2B1 (IntAct) [PMID 28877994]; AP2M1 (IntAct) [PMID 28877994]; APBB1 (BioGRID) [PMID 15592452]; APEX1 (BioGRID/HPRD) [PMID 12524539, 12628186]; APOBEC3F (IntAct) [PMID 28877994].
SET interacts with APOE (IntAct) [PMID 28877994]; APP (BioGRID) [PMID 16162853, 19570594]; ARFGAP1 (IntAct) [PMID 28877994]; ARHGDIA (IntAct) [PMID 17245428]; ARPC1A (IntAct) [PMID 28877994]; ARPC1B (IntAct) [PMID 28877994]; ARPC2 (IntAct) [PMID 28877994]; ASH2L (IntAct) [PMID 28877994]; ATP1A1 (IntAct) [PMID 28877994]; ATP1B3 (IntAct) [PMID 28877994]; ATP6AP1 (IntAct) [PMID 28877994]; ATP6V0A1 (IntAct) [PMID 28877994]; ATP6V0D1 (IntAct) [PMID 28877994]; ATP6V1A (IntAct) [PMID 28877994]; ATP6V1C1 (IntAct) [PMID 28877994]; ATXN2L (IntAct) [PMID 28877994]; AURKA (IntAct/BioGRID) [PMID 28877994, 32989298]; BAG5 (IntAct) [PMID 28877994]; BANF1 (BioGRID) [PMID 22127260]; BAP1 (BioGRID) [PMID 35446349]; BASP1 (IntAct) [PMID 28877994]; BBC3 (BioGRID) [PMID 27626385]; BCAN (BioGRID) [PMID 33961781]; BCAR1 (IntAct) [PMID 28007913]; BCAR3 (IntAct) [PMID 17353931].
SET interacts with BGLT3 (BioGRID) [PMID 32347575]; BIN1 (IntAct) [PMID 28877994]; BIRC3 (BioGRID) [PMID 30948266]; BMP2K (IntAct) [PMID 28877994]; BOD1L1 (IntAct) [PMID 28877994]; BRD3 (BioGRID) [PMID 31753913]; BRD4 (BioGRID) [PMID 32416067, 35987950]; BRWD3 (BioGRID) [PMID 31753913]; BST2 (IntAct) [PMID 28877994]; BUB3 (IntAct) [PMID 28877994]; BZW1 (IntAct) [PMID 28877994]; C10orf88 (IntAct) [PMID 28877994]; C11orf58 (BioGRID) [PMID 22939629]; C1QBP (IntAct/HPRD) [PMID 16212417, 28877994]; C1QTNF2 (BioGRID) [PMID 33961781]; C1orf198 (IntAct) [PMID 28877994]; C1orf35 (IntAct) [PMID 28877994]; CADM1 (IntAct) [PMID 28877994]; CALCOCO1 (IntAct) [PMID 28877994]; CALCOCO2 (IntAct) [PMID 28877994]; CALD1 (IntAct) [PMID 28877994]; CALM1 (BioGRID) [PMID 15840729]; CALM2 (BioGRID) [PMID 15840729]; CALM3 (BioGRID) [PMID 15840729]; CALR (IntAct) [PMID 28877994].
SET interacts with CAPRIN1 (IntAct) [PMID 28877994]; CAPZA1 (IntAct) [PMID 28877994]; CAPZA2 (IntAct) [PMID 28877994]; CASK (IntAct) [PMID 28877994]; CBX3 (BioGRID) [PMID 34079125]; CBX6 (BioGRID) [PMID 33961781]; CCAR2 (IntAct) [PMID 28877994]; CCDC137 (BioGRID) [PMID 33961781]; CCNB1 (BioGRID) [PMID 16474839]; CCNF (BioGRID) [PMID 36114006]; CCNY (IntAct) [PMID 28877994]; CCT3 (IntAct) [PMID 28877994]; CCT5 (IntAct) [PMID 28877994]; CCT6A (IntAct) [PMID 28877994]; CCT8 (IntAct) [PMID 28877994]; CD2AP (IntAct) [PMID 28877994]; CD47 (IntAct/DIP) [PMID 25896326]; CD55 (IntAct) [PMID 28877994]; CD81 (IntAct/BioGRID) [PMID 23463506, 32900848]; CDCA3 (IntAct) [PMID 28877994]; CDCA8 (IntAct/BioGRID) [PMID 32296183]; CDH1 (IntAct/BioGRID/HPRD) [PMID 16212417, 28877994]; CDK2 (BioGRID) [PMID 21319273]; CDK5 (HPRD) [PMID 11741927]; CDK5R1 (BioGRID/HPRD) [PMID 11741927].
SET interacts with CDKN1A (BioGRID/HPRD) [PMID 12407107, 16474839, 27626385]; CEBPA (IntAct) [PMID 28877994]; CFL1 (IntAct) [PMID 28877994]; CFTR (IntAct) [PMID 29924966]; CGN (IntAct) [PMID 28877994]; CHAF1A (BioGRID) [PMID 21209461]; CHMP4B (IntAct) [PMID 28877994]; CHMP4C (BioGRID) [PMID 31586073]; CHORDC1 (IntAct) [PMID 28877994]; CHRM2 (BioGRID) [PMID 17065150]; CHRM3 (BioGRID) [PMID 17065150]; CIAO1 (IntAct) [PMID 28877994]; CIAPIN1 (IntAct) [PMID 28877994]; CKAP4 (IntAct) [PMID 28877994]; CKB (IntAct) [PMID 28877994]; CLDND1 (IntAct) [PMID 28877994]; CLINT1 (IntAct) [PMID 28877994]; CLNS1A (IntAct) [PMID 28877994]; CLTA (IntAct) [PMID 28877994]; CLTB (IntAct) [PMID 28877994]; CLTC (IntAct) [PMID 28877994]; CLU (IntAct) [PMID 28877994]; CMAS (IntAct) [PMID 28877994]; CNN2 (IntAct) [PMID 28877994]; CNN3 (IntAct) [PMID 28877994].
SET interacts with CNP (IntAct) [PMID 28877994]; CNTN4 (IntAct) [PMID 28877994]; COBL (IntAct) [PMID 28877994]; COBLL1 (IntAct) [PMID 28877994]; COPG1 (IntAct) [PMID 28877994]; COPS3 (IntAct) [PMID 28877994]; COPS4 (IntAct) [PMID 28877994]; COQ2 (IntAct/BioGRID) [PMID 29128334]; CORO1B (IntAct) [PMID 28877994]; CORO1C (IntAct) [PMID 28877994]; COX15 (IntAct/BioGRID) [PMID 29128334]; COX8A (BioGRID) [PMID 34079125]; CPNE1 (IntAct) [PMID 28877994]; CPSF3 (IntAct) [PMID 28877994]; CRACD (IntAct) [PMID 28877994]; CRKL (IntAct) [PMID 28877994]; CSNK1A1 (IntAct) [PMID 28877994]; CSNK1D (IntAct) [PMID 28877994]; CSNK1G3 (IntAct) [PMID 28877994]; CSNK2A1 (IntAct) [PMID 17309103, 28877994]; CSNK2B (IntAct) [PMID 17309103]; CTCF (BioGRID/HPRD) [PMID 14759373]; CTDP1 (BioGRID) [PMID 35831314]; CTNNA1 (IntAct/HPRD) [PMID 16212417, 28877994]; CTNNB1 (IntAct/BioGRID/HPRD) [PMID 16212417, 27684187, 28877994].
SET interacts with CTNND1 (IntAct) [PMID 28877994]; CTTN (IntAct) [PMID 28877994]; CUL3 (BioGRID) [PMID 35563538]; CXADR (IntAct) [PMID 28877994]; CXXC1 (IntAct) [PMID 28877994]; DAB2 (IntAct) [PMID 28877994]; DBN1 (IntAct) [PMID 28877994]; DCAF7 (IntAct) [PMID 28877994]; DCP1A (IntAct) [PMID 28877994]; DCP1B (IntAct) [PMID 28877994]; DCUN1D3 (IntAct) [PMID 28877994]; DDX1 (IntAct) [PMID 28877994]; DDX17 (IntAct) [PMID 28877994]; DDX18 (IntAct/BioGRID) [PMID 24981860, 33961781]; DDX20 (IntAct) [PMID 28877994]; DDX21 (IntAct) [PMID 28877994]; DDX23 (BioGRID) [PMID 34079125]; DDX24 (IntAct/BioGRID) [PMID 24981860]; DDX3X (IntAct) [PMID 28877994]; DDX41 (IntAct) [PMID 28877994]; DDX42 (IntAct) [PMID 28877994]; DDX5 (IntAct) [PMID 28877994]; DDX6 (IntAct) [PMID 28877994]; DENND1A (IntAct) [PMID 28877994]; DGKE (IntAct/BioGRID) [PMID 17353931].
SET interacts with DHCR7 (IntAct) [PMID 28877994]; DHPS (IntAct) [PMID 28877994]; DHX15 (IntAct) [PMID 28877994]; DICER1 (IntAct) [PMID 28877994]; DLD (IntAct/BioGRID) [PMID 29128334]; DLG1 (IntAct) [PMID 28877994]; DLST (IntAct) [PMID 28877994]; DNAJA1 (IntAct) [PMID 28877994]; DNAJA2 (IntAct) [PMID 28877994]; DNAJA3 (IntAct) [PMID 28877994]; DNAJB1 (IntAct) [PMID 28877994]; DNAJB11 (IntAct) [PMID 28877994]; DNAJB12 (IntAct) [PMID 28877994]; DNAJB2 (IntAct) [PMID 28877994]; DNMBP (IntAct) [PMID 28877994]; DPP4 (IntAct) [PMID 28877994]; DRG1 (IntAct) [PMID 28877994]; DSG2 (IntAct) [PMID 28877994]; DSP (IntAct) [PMID 28877994]; DUX4 (IntAct/BioGRID) [PMID 26816005]; DYRK2 (IntAct) [PMID 32707033]; EDC3 (IntAct) [PMID 28877994]; EDC4 (IntAct) [PMID 28877994]; EEF1A1 (IntAct) [PMID 28877994]; EEF1D (IntAct) [PMID 20195357, 28877994].
SET interacts with EEF1G (IntAct) [PMID 28877994]; EEF2 (IntAct) [PMID 28877994]; EFTUD2 (BioGRID) [PMID 28515276]; EHD1 (IntAct) [PMID 28877994]; EIF1B (IntAct) [PMID 17353931]; EIF2S1 (IntAct) [PMID 28877994]; EIF3A (IntAct) [PMID 28877994]; EIF3B (IntAct) [PMID 28877994]; EIF3D (IntAct) [PMID 28877994]; EIF3G (IntAct) [PMID 28877994]; EIF3H (IntAct) [PMID 28877994]; EIF3I (IntAct) [PMID 28877994]; EIF3J (IntAct) [PMID 28877994]; EIF3M (IntAct) [PMID 28877994]; EIF4A1 (IntAct) [PMID 28877994]; EIF4A3 (IntAct) [PMID 28877994]; EIF4B (IntAct) [PMID 28877994]; EIF4ENIF1 (IntAct) [PMID 28877994]; ELAVL1 (IntAct/BioGRID/HPRD) [PMID 11018049, 11565755, 19322201, 28877994]; ELF4 (IntAct/BioGRID) [PMID 21988832]; EMD (IntAct) [PMID 28877994]; EML4 (IntAct) [PMID 28877994]; EMP2 (IntAct) [PMID 28877994]; ENO1 (IntAct/BioGRID) [PMID 23414517]; EP300 (BioGRID/HPRD) [PMID 11073993, 30110629, 33742100].
SET interacts with EPB41L1 (IntAct) [PMID 28877994]; EPB41L2 (IntAct) [PMID 28877994]; EPB41L5 (IntAct/BioGRID) [PMID 28877994, 33961781]; EPCAM (IntAct) [PMID 28877994]; EPN1 (IntAct) [PMID 28877994]; EPN3 (IntAct) [PMID 28877994]; EPRS1 (IntAct) [PMID 28877994]; EPS15 (IntAct) [PMID 28877994]; EPS15L1 (IntAct) [PMID 28877994]; EPS8L2 (IntAct) [PMID 28877994]; EPSTI1 (IntAct) [PMID 28877994]; ERAL1 (IntAct) [PMID 28877994]; ERLIN1 (IntAct) [PMID 28877994]; ERLIN2 (IntAct) [PMID 28877994]; ERP44 (IntAct) [PMID 28877994]; ESR1 (IntAct/BioGRID) [PMID 20348541, 31527615]; ETS1 (IntAct) [PMID 20195357]; EXOSC7 (IntAct) [PMID 28877994]; EXOSC8 (IntAct) [PMID 28877994]; EZR (IntAct) [PMID 28877994]; FAF1 (BioGRID) [PMID 22863883]; FAM111B (IntAct/BioGRID) [PMID 25416956, 32296183, 33961781]; FAM20C (BioGRID) [PMID 32149426]; FAM221A (IntAct) [PMID 28877994]; FARP1 (IntAct) [PMID 28877994].
SET interacts with FARSB (BioGRID) [PMID 22863883]; FASN (IntAct) [PMID 28877994]; FBL (BioGRID) [PMID 34079125]; FBXO22 (IntAct) [PMID 28877994]; FBXO7 (BioGRID) [PMID 27503909]; FCHO2 (IntAct) [PMID 28877994]; FDFT1 (IntAct) [PMID 28877994]; FH (IntAct) [PMID 28877994]; FLII (IntAct) [PMID 28877994]; FLNA (IntAct) [PMID 28877994]; FLOT1 (IntAct) [PMID 28877994]; FLOT2 (IntAct) [PMID 28877994]; FMNL2 (IntAct) [PMID 28877994]; FMR1 (IntAct) [PMID 28877994]; FN1 (IntAct/BioGRID) [PMID 19738201]; FN3K (IntAct) [PMID 28877994]; FOLR1 (IntAct) [PMID 28877994]; FOS (IntAct/BioGRID) [PMID 20195357]; FOXO1 (IntAct/BioGRID) [PMID 24983498, 27626385]; FTH1 (BioGRID) [PMID 22863883]; FTSJ3 (BioGRID) [PMID 24778252]; FUS (IntAct) [PMID 28877994]; FXR1 (IntAct) [PMID 28877994]; FYTTD1 (BioGRID) [PMID 19836239]; FZR1 (BioGRID) [PMID 33306668].
SET interacts with G3BP1 (IntAct) [PMID 28877994]; G3BP2 (IntAct) [PMID 28877994]; GAB2 (BioGRID) [PMID 33961781]; GAK (IntAct) [PMID 28877994]; GANAB (IntAct) [PMID 28877994]; GAPDH (IntAct/BioGRID) [PMID 16474839, 28877994]; GART (BioGRID) [PMID 22863883]; GDI2 (IntAct) [PMID 28877994]; GEMIN2 (IntAct) [PMID 28877994]; GEMIN4 (IntAct) [PMID 28877994]; GEMIN5 (IntAct) [PMID 28877994]; GEMIN8 (IntAct) [PMID 28877994]; GGH (IntAct) [PMID 28877994]; GH1 (IntAct) [PMID 17353931]; GIPC1 (IntAct) [PMID 28877994]; GJA1 (IntAct) [PMID 28877994]; GLDC (IntAct) [PMID 28877994]; GLG1 (IntAct) [PMID 28877994]; GLRX3 (IntAct) [PMID 28877994]; GLS2 (BioGRID) [PMID 27626385]; GNA11 (IntAct) [PMID 28877994]; GNA13 (IntAct) [PMID 28877994]; GNAI2 (IntAct) [PMID 28877994]; GNAI3 (IntAct) [PMID 28877994]; GNAQ (IntAct) [PMID 28877994].
SET interacts with GNAS (IntAct) [PMID 28877994]; GNB1 (IntAct) [PMID 28877994]; GNB2 (IntAct) [PMID 28877994]; GNL2 (IntAct/BioGRID) [PMID 24981860]; GNPDA1 (IntAct) [PMID 28877994]; GNPDA2 (BioGRID) [PMID 33961781]; GNRHR (BioGRID) [PMID 23233674]; GPC1 (IntAct) [PMID 28877994]; GPC3 (IntAct) [PMID 28877994]; GPRC5A (IntAct) [PMID 28877994]; GPRC5C (IntAct) [PMID 28877994]; GSK3B (BioGRID) [PMID 25128526]; GSN (IntAct) [PMID 28877994]; GTF2F2 (BioGRID) [PMID 35831314]; GTF2I (IntAct) [PMID 28877994]; GULP1 (IntAct) [PMID 28877994]; GZMA (BioGRID/HPRD) [PMID 11555662, 19059912]; GZMK (BioGRID) [PMID 17008916, 19059912, 20876349]; H1-1 (BioGRID) [PMID 21940793, 30902546, 33961781]; H1-2 (IntAct) [PMID 28877994]; H1-5 (IntAct) [PMID 28877994]; H1-6 (IntAct/BioGRID) [PMID 24981860]; H2AC18 (HPRD) [PMID 14759373]; H2AC19 (HPRD) [PMID 14759373]; H2AX (BioGRID) [PMID 28242625].
SET interacts with H2AZ1 (BioGRID/HPRD) [PMID 14759373, 28242625]; H2BC1 (BioGRID) [PMID 19358706]; H2BC5 (IntAct/BioGRID) [PMID 24981860]; H3-3A (BioGRID) [PMID 27626385]; H3-3B (BioGRID) [PMID 27626385]; H3-4 (BioGRID/HPRD) [PMID 11163245]; H3C1 (IntAct/BioGRID) [PMID 15100215, 19358706, 29568061]; H3C10 (IntAct/BioGRID) [PMID 15100215, 19358706, 29568061]; H3C11 (IntAct/BioGRID) [PMID 15100215, 19358706, 29568061]; H3C12 (IntAct/BioGRID) [PMID 15100215, 19358706, 29568061]; H3C13 (BioGRID) [PMID 29104064]; H3C14 (BioGRID) [PMID 29104064]; H3C15 (BioGRID) [PMID 29104064]; H3C2 (IntAct/BioGRID) [PMID 15100215, 19358706, 29568061]; H3C3 (IntAct/BioGRID) [PMID 15100215, 19358706, 29568061]; H3C4 (IntAct/BioGRID) [PMID 15100215, 19358706, 29568061]; H3C6 (IntAct/BioGRID) [PMID 15100215, 19358706, 29568061]; H3C7 (IntAct/BioGRID) [PMID 15100215, 19358706, 29568061]; H3C8 (IntAct/BioGRID) [PMID 15100215, 19358706, 29568061]; H4C1 (BioGRID) [PMID 11163245]; H4C11 (BioGRID) [PMID 11163245]; H4C12 (BioGRID) [PMID 11163245]; H4C13 (BioGRID) [PMID 11163245]; H4C14 (BioGRID) [PMID 11163245]; H4C15 (BioGRID) [PMID 11163245].
SET interacts with H4C16 (BioGRID) [PMID 11163245]; H4C2 (BioGRID) [PMID 11163245]; H4C3 (BioGRID) [PMID 11163245]; H4C4 (BioGRID) [PMID 11163245]; H4C5 (BioGRID) [PMID 11163245]; H4C6 (BioGRID) [PMID 11163245]; H4C8 (BioGRID) [PMID 11163245]; H4C9 (BioGRID) [PMID 11163245]; HADHA (IntAct) [PMID 28877994]; HADHB (IntAct/BioGRID) [PMID 24981860, 28877994]; HCFC1 (IntAct) [PMID 28877994]; HDLBP (IntAct) [PMID 28877994]; HELZ (IntAct) [PMID 28877994]; HERC2 (IntAct) [PMID 29426014]; HEXIM1 (BioGRID) [PMID 29845934]; HIP1 (IntAct) [PMID 28877994]; HIRIP3 (BioGRID) [PMID 22863883]; HLA-A (IntAct) [PMID 28877994]; HLA-B (IntAct) [PMID 17353931]; HMGB2 (BioGRID/HPRD) [PMID 11909973]; HNRNPA0 (IntAct) [PMID 28877994]; HNRNPA1 (IntAct) [PMID 28877994]; HNRNPA2B1 (IntAct) [PMID 28877994]; HNRNPA3 (IntAct) [PMID 28877994]; HNRNPAB (IntAct) [PMID 28877994].
SET interacts with HNRNPC (IntAct) [PMID 28877994]; HNRNPD (IntAct) [PMID 28877994]; HNRNPDL (IntAct) [PMID 28877994]; HNRNPF (IntAct) [PMID 28877994]; HNRNPH1 (BioGRID) [PMID 26760575]; HNRNPH3 (IntAct) [PMID 28877994]; HNRNPK (IntAct) [PMID 28877994]; HNRNPL (IntAct) [PMID 28877994]; HNRNPM (IntAct) [PMID 28877994]; HSD17B4 (IntAct) [PMID 28877994]; HSDL2 (IntAct) [PMID 28877994]; HSP90AA1 (IntAct/HPRD) [PMID 16212417, 28877994]; HSP90AB1 (IntAct) [PMID 28877994]; HSP90B1 (IntAct) [PMID 28877994]; HSPA14 (IntAct/BioGRID) [PMID 28514442]; HSPA1A (IntAct/BioGRID/HPRD) [PMID 16212417, 28877994, 32687490]; HSPA1B (IntAct/BioGRID/HPRD) [PMID 16212417, 28877994, 32687490]; HSPA5 (IntAct/HPRD) [PMID 16212417, 28877994]; HSPA7 (BioGRID) [PMID 32687490]; HSPA8 (IntAct/BioGRID) [PMID 28877994, 32687490]; HSPA9 (IntAct/HPRD) [PMID 16212417, 28877994]; HSPBP1 (IntAct) [PMID 28877994]; HSPD1 (IntAct/HPRD) [PMID 16212417, 28877994]; HSPH1 (IntAct/BioGRID) [PMID 22863883, 28877994]; HUWE1 (BioGRID) [PMID 25147182].
SET interacts with HYCC1 (IntAct) [PMID 28877994]; IARS1 (IntAct) [PMID 28877994]; ICAM1 (BioGRID) [PMID 23463506]; IDH1 (IntAct) [PMID 28877994]; IGF2BP1 (IntAct) [PMID 28877994]; IGF2BP2 (IntAct) [PMID 28877994]; IGF2BP3 (IntAct) [PMID 28877994]; IGSF8 (BioGRID) [PMID 23463506]; IKBKE (IntAct) [PMID 17353931]; IKBKG (IntAct) [PMID 14743216]; ILF2 (IntAct) [PMID 28877994]; INPP5A (IntAct) [PMID 28877994]; IQGAP1 (IntAct) [PMID 28877994]; IRF1 (BioGRID) [PMID 23134341]; ITFG1 (BioGRID) [PMID 25437307]; ITM2B (IntAct) [PMID 28877994]; JUN (IntAct) [PMID 25609649]; JUNB (IntAct/BioGRID) [PMID 21988832]; JUP (IntAct) [PMID 28877994]; KAT5 (IntAct) [PMID 32814053]; KCTD12 (BioGRID) [PMID 28869606]; KCTD3 (IntAct) [PMID 28877994]; KDM5C (IntAct/BioGRID) [PMID 26496610]; KHDRBS1 (IntAct) [PMID 28877994]; KHSRP (IntAct) [PMID 28877994].
SET interacts with KIF5B (IntAct) [PMID 28877994]; KIFC1 (IntAct/BioGRID) [PMID 24981860]; KIN (IntAct) [PMID 28877994]; KLF5 (BioGRID/HPRD) [PMID 14612398]; KMT2A (BIND/BioGRID/HPRD) [PMID 9353299, 33961781]; KPNA1 (IntAct/HPRD) [PMID 14759373, 28877994]; KPNA3 (IntAct/HPRD) [PMID 14759373, 28877994]; KPNA4 (BioGRID) [PMID 35271311]; KPNB1 (IntAct) [PMID 28877994]; KRR1 (IntAct/BioGRID) [PMID 24981860]; KRT1 (HPRD) [PMID 16212417]; KRT18 (HPRD) [PMID 16212417]; KRT8 (HPRD) [PMID 16212417]; KRT9 (HPRD) [PMID 16212417]; LACTB (IntAct) [PMID 28877994]; LAD1 (IntAct) [PMID 28877994]; LARP1 (IntAct) [PMID 28877994]; LARP7 (BioGRID) [PMID 26725010, 29845934]; LASP1 (IntAct) [PMID 28877994]; LDHA (IntAct) [PMID 28877994]; LDHB (IntAct) [PMID 28877994]; LGALS8 (IntAct) [PMID 28877994]; LGMN (BioGRID) [PMID 23640887]; LIMA1 (IntAct) [PMID 28877994]; LIMCH1 (IntAct) [PMID 28877994].
SET interacts with LMNA (IntAct/HPRD) [PMID 14759373, 16212417, 28877994]; LMNB1 (IntAct) [PMID 28877994]; LMO3 (IntAct) [PMID 32814053]; LMO7 (IntAct) [PMID 28877994]; LRPAP1 (IntAct) [PMID 28877994]; LRPPRC (IntAct) [PMID 28877994]; LRRC59 (IntAct) [PMID 28877994]; LSM11 (IntAct) [PMID 28877994]; LSM14A (IntAct) [PMID 28877994]; LUZP1 (IntAct) [PMID 28877994]; MACROH2A1 (BioGRID) [PMID 28242625]; MALSU1 (IntAct) [PMID 28877994]; MAP1LC3A (IntAct) [PMID 20562859]; MAP4 (IntAct) [PMID 28877994]; MAP7D2 (IntAct) [PMID 28877994]; MAPK1 (IntAct) [PMID 28877994]; MAPK14 (IntAct) [PMID 28877994]; MAPT (IntAct) [PMID 35063084]; MARCKS (IntAct) [PMID 28877994]; MARCKSL1 (IntAct/BioGRID) [PMID 28877994, 35831314]; MATR3 (IntAct/BioGRID) [PMID 26496610, 28877994]; MCM2 (BioGRID) [PMID 25963833]; MCM3 (IntAct) [PMID 28877994]; MCM5 (IntAct) [PMID 28877994]; MDH1 (IntAct) [PMID 28877994].
SET interacts with MDH2 (IntAct) [PMID 28877994]; MDM2 (IntAct/BioGRID) [PMID 20195357]; MDN1 (BioGRID) [PMID 22939629]; MED4 (IntAct) [PMID 28877994]; MEN1 (BioGRID) [PMID 23508102, 35850772]; MEOX2 (IntAct/BioGRID) [PMID 25416956]; MEPCE (BioGRID) [PMID 17643375, 29845934]; METTL14 (IntAct/BioGRID) [PMID 29507755]; MFGE8 (IntAct) [PMID 28877994]; MGMT (BioGRID) [PMID 16226712]; MICALL1 (IntAct) [PMID 28877994]; MICALL2 (BioGRID) [PMID 36307841]; MISP (IntAct) [PMID 28877994]; MOCOS (IntAct) [PMID 28877994]; MOV10 (IntAct) [PMID 28877994]; MPG (IntAct) [PMID 17353931]; MPRIP (IntAct) [PMID 28877994]; MRPS10 (IntAct/BioGRID) [PMID 24981860]; MRPS7 (IntAct/BioGRID) [PMID 24981860]; MSI2 (IntAct) [PMID 28877994]; MTERF1 (IntAct/BioGRID) [PMID 20195357]; MTUS1 (IntAct) [PMID 28877994]; MTUS2 (IntAct) [PMID 28877994]; MVP (IntAct) [PMID 28877994]; MYC (IntAct) [PMID 20195357].
SET interacts with MYH9 (IntAct) [PMID 28877994]; MYL12B (IntAct) [PMID 28877994]; MYL6 (IntAct) [PMID 28877994]; MYO18A (IntAct) [PMID 28877994]; MYO1B (IntAct) [PMID 28877994]; MYO1D (IntAct) [PMID 28877994]; MYO6 (IntAct) [PMID 28877994]; MYOF (IntAct) [PMID 28877994]; NACA (IntAct) [PMID 28877994]; NAGK (IntAct) [PMID 28877994]; NAP1L1 (IntAct/BioGRID) [PMID 22939629, 28877994]; NAPA (IntAct) [PMID 28877994]; NAPG (IntAct) [PMID 28877994]; NCBP1 (IntAct) [PMID 28877994]; NCL (IntAct) [PMID 28877994]; NDE1 (IntAct) [PMID 28877994]; NDUFS2 (IntAct) [PMID 28877994]; NECAP1 (IntAct) [PMID 28877994]; NEDD4 (IntAct/BioGRID) [PMID 24981860]; NEDD8 (BioGRID) [PMID 33665565]; NHERF2 (IntAct) [PMID 28877994]; NHSL3 (BioGRID) [PMID 33961781]; NIFK (BioGRID) [PMID 33961781, 34079125]; NIPSNAP2 (HPRD) [PMID 16212417]; NME1 (BioGRID/HPRD) [PMID 12628186].
SET interacts with NME2 (IntAct) [PMID 17353931]; NOP16 (BioGRID) [PMID 33961781]; NPM1 (IntAct/HPRD) [PMID 14759373, 28877994]; NR3C1 (BioGRID) [PMID 18096310]; NSF (IntAct) [PMID 28877994]; NTMT1 (IntAct/DIP) [PMID 20668449]; NTRK1 (BioGRID) [PMID 25921289]; NUCB1 (BioGRID) [PMID 21988832]; NUDC (IntAct) [PMID 28877994]; NUFIP2 (IntAct) [PMID 28877994]; NUMB (IntAct) [PMID 28877994]; NUP88 (BioGRID) [PMID 15239126]; NUPR1 (IntAct/BioGRID) [PMID 21988832]; NWD1 (IntAct) [PMID 28877994]; NXF1 (BioGRID) [PMID 29395067]; OAS1 (IntAct) [PMID 28877994]; OAT (IntAct) [PMID 28877994]; OCLN (IntAct) [PMID 28877994]; OCRL (IntAct) [PMID 28877994]; OGT (IntAct) [PMID 28877994]; OLA1 (IntAct) [PMID 28877994]; OSBPL8 (IntAct) [PMID 28877994]; OTUB1 (IntAct) [PMID 26752685]; OTUD5 (IntAct/BioGRID) [PMID 19615732]; P2RY6 (IntAct/BioGRID) [PMID 30833792].
SET interacts with P4HB (IntAct) [PMID 28877994]; PA2G4 (IntAct) [PMID 28877994]; PABPC1 (IntAct) [PMID 28877994]; PACSIN2 (IntAct) [PMID 28877994]; PAICS (IntAct/BioGRID) [PMID 22863883, 28877994]; PAK4 (IntAct) [PMID 29100370]; PALM (IntAct) [PMID 28877994]; PALM2AKAP2 (IntAct) [PMID 28877994]; PALM3 (IntAct) [PMID 28877994]; PALS1 (IntAct) [PMID 28877994]; PARP1 (HPRD) [PMID 14759373]; PATL1 (IntAct) [PMID 28877994]; PAWR (IntAct) [PMID 28877994]; PAX6 (IntAct/BioGRID) [PMID 32296183]; PBXIP1 (IntAct) [PMID 28877994]; PCBP1 (IntAct) [PMID 28877994]; PCBP2 (IntAct) [PMID 28877994]; PCNA (IntAct) [PMID 26030842, 28877994]; PCYT1A (IntAct) [PMID 28877994]; PDHA1 (IntAct) [PMID 28877994]; PDIA3 (BioGRID) [PMID 24981860]; PDLIM1 (IntAct) [PMID 28877994]; PDLIM2 (IntAct) [PMID 28877994]; PFN1 (BioGRID) [PMID 22939629, 24981860]; PGD (IntAct) [PMID 28877994].
SET interacts with PGK1 (IntAct) [PMID 28877994]; PHB1 (IntAct) [PMID 20195357]; PHB2 (IntAct) [PMID 28877994]; PHGDH (IntAct) [PMID 28877994]; PICALM (IntAct) [PMID 28877994]; PIH1D1 (BioGRID) [PMID 28515276]; PIK3C2A (IntAct) [PMID 28877994]; PIK3CG (BioGRID) [PMID 21419339]; PIPOX (HPRD) [PMID 16212417]; PLBD1 (IntAct) [PMID 28877994]; PLEKHA7 (IntAct) [PMID 28877994]; PLEKHG3 (IntAct) [PMID 28877994]; PLIN3 (IntAct) [PMID 28877994]; PLOD2 (BioGRID) [PMID 22863883]; PLS1 (IntAct) [PMID 28877994]; PLS3 (IntAct) [PMID 28877994]; PNN (IntAct) [PMID 28877994]; POLDIP2 (IntAct) [PMID 28877994]; POLR2E (HPRD) [PMID 16212417]; PON2 (IntAct) [PMID 28877994]; POTEE (IntAct) [PMID 28877994]; PPA1 (IntAct) [PMID 28877994]; PPAN (IntAct/BioGRID) [PMID 24981860]; PPL (IntAct) [PMID 28877994]; PPME1 (IntAct) [PMID 28877994].
SET interacts with PPP1CA (IntAct) [PMID 28877994]; PPP1CB (IntAct) [PMID 28877994]; PPP1R12A (IntAct) [PMID 28877994]; PPP1R9B (IntAct) [PMID 28877994]; PPP2CA (BioGRID/HPRD) [PMID 9353299, 25128526]; PPP2CB (IntAct/BioGRID) [PMID 26496610, 28877994]; PPP2R1A (IntAct/BioGRID) [PMID 26496610, 28877994]; PPP2R1B (HPRD) [PMID 9353299]; PPP2R5A (IntAct) [PMID 17245428]; PRKAB1 (IntAct) [PMID 17353931]; PRKACA (IntAct) [PMID 28877994]; PRKAG1 (IntAct) [PMID 28877994]; PRKAR1A (IntAct/BioGRID) [PMID 20195357]; PRKCA (IntAct) [PMID 32814053]; PRKN (BioGRID) [PMID 24244333]; PRMT1 (IntAct) [PMID 28877994]; PRMT5 (IntAct) [PMID 28877994]; PROCR (IntAct) [PMID 28877994]; PRPSAP2 (IntAct) [PMID 28877994]; PRSS8 (IntAct) [PMID 28877994]; PSMC5 (IntAct) [PMID 28877994]; PSMC6 (IntAct) [PMID 28877994]; PSMD11 (IntAct) [PMID 28877994]; PSMD13 (IntAct) [PMID 28877994]; PSMD6 (IntAct) [PMID 28877994].
SET interacts with PSMD7 (IntAct) [PMID 28877994]; PTBP1 (IntAct) [PMID 28877994]; PTEN (BioGRID) [PMID 31685992]; PTMA (IntAct/BioGRID/HPRD) [PMID 15556635, 35831314]; PTPA (BioGRID) [PMID 21419339]; PURA (IntAct) [PMID 28877994]; QARS1 (IntAct) [PMID 28877994]; QPRT (IntAct) [PMID 28877994]; RAC1 (IntAct/BioGRID/HPRD) [PMID 17245428, 23195690]; RAD18 (BioGRID) [PMID 31076518]; RAE1 (IntAct) [PMID 28877994]; RAI14 (IntAct) [PMID 28877994]; RALBP1 (IntAct) [PMID 28877994]; RALY (IntAct) [PMID 28877994]; RANBP3 (BioGRID) [PMID 22863883]; RARS1 (IntAct) [PMID 28877994]; RBBP5 (IntAct) [PMID 28877994]; RBM4 (IntAct) [PMID 28877994]; RCHY1 (BioGRID) [PMID 34091597]; RCN1 (IntAct) [PMID 28877994]; RDX (IntAct) [PMID 28877994]; RECQL4 (BioGRID) [PMID 29229926]; REPIN1 (IntAct/BioGRID) [PMID 24981860, 28514442, 32296183, 33961781]; REPS1 (IntAct) [PMID 28877994]; REXO4 (IntAct/BioGRID) [PMID 24981860].
SET interacts with RFC4 (IntAct) [PMID 28877994]; RGS20 (IntAct/BioGRID) [PMID 17353931]; RNH1 (IntAct) [PMID 28877994]; RP2 (IntAct) [PMID 28877994]; RPL23A (IntAct/BioGRID) [PMID 24981860, 33961781]; RPL26L1 (BioGRID) [PMID 33961781]; RPL31 (BioGRID) [PMID 34079125]; RPL35 (IntAct/BioGRID) [PMID 24981860]; RPL36AL (IntAct/BioGRID) [PMID 28514442, 33961781]; RPL4 (IntAct) [PMID 28877994]; RPL5 (IntAct) [PMID 28877994]; RPL6 (IntAct) [PMID 28877994]; RPL7L1 (IntAct/BioGRID) [PMID 24981860]; RPLP0 (IntAct) [PMID 28877994]; RPN1 (IntAct) [PMID 28877994]; RPRD1B (IntAct) [PMID 28877994]; RPS24 (BioGRID) [PMID 34079125]; RPS4Y2 (BioGRID) [PMID 33961781]; RPS6 (BioGRID) [PMID 34079125]; RPSA (IntAct) [PMID 28877994]; RRBP1 (IntAct) [PMID 28877994]; RRN3 (IntAct) [PMID 17318177]; RRP1B (IntAct/BioGRID) [PMID 24981860]; RSPRY1 (IntAct) [PMID 28877994]; RTF2 (IntAct) [PMID 28877994].
SET interacts with SAFB (IntAct) [PMID 28877994]; SDC4 (IntAct) [PMID 28877994]; SDCBP (IntAct/BioGRID) [PMID 25416956, 32296183]; SEC13 (IntAct) [PMID 28877994]; SEC23A (IntAct) [PMID 28877994]; SEC23B (IntAct) [PMID 28877994]; SEC24C (IntAct) [PMID 28877994]; SEH1L (IntAct) [PMID 28877994]; SEMA7A (IntAct) [PMID 28877994]; SEPHS1 (IntAct) [PMID 28877994]; SEPTIN2 (IntAct) [PMID 28877994]; SEPTIN7 (IntAct) [PMID 28877994]; SERPINB1 (IntAct) [PMID 28877994]; SERPINH1 (IntAct) [PMID 28877994]; SETBP1 (BioGRID) [PMID 11231286]; SETD1A (IntAct) [PMID 28877994]; SETDB1 (IntAct) [PMID 32814053]; SF1 (IntAct) [PMID 28877994]; SFPQ (IntAct) [PMID 28877994]; SGF29 (IntAct) [PMID 28877994]; SGO1 (IntAct/BioGRID/HPRD) [PMID 16541025, 26496610]; SGO2 (IntAct/BioGRID) [PMID 16541025, 32296183, 33961781]; SGTA (IntAct) [PMID 28877994]; SH3GL1 (IntAct) [PMID 28877994]; SH3KBP1 (IntAct) [PMID 28877994].
SET interacts with SHKBP1 (IntAct) [PMID 28877994]; SIPA1L3 (IntAct) [PMID 28877994]; SLBP (IntAct) [PMID 28877994]; SLC2A1 (IntAct) [PMID 28877994]; SLC2A3 (IntAct) [PMID 28877994]; SLC3A2 (IntAct) [PMID 28877994]; SLFN11 (BioGRID) [PMID 33863777]; SMG7 (BioGRID) [PMID 29395067]; SMN1 (IntAct) [PMID 28877994]; SMN2 (IntAct) [PMID 28877994]; SMPDL3B (IntAct) [PMID 28877994]; SMTN (IntAct) [PMID 28877994]; SNCA (BioGRID) [PMID 31980649, 36634849]; SNRNP70 (IntAct) [PMID 28877994]; SNW1 (IntAct) [PMID 28877994]; SNX9 (IntAct) [PMID 28877994]; SOAT1 (IntAct/BioGRID) [PMID 29128334]; SOD1 (BioGRID) [PMID 24981860]; SORBS1 (IntAct) [PMID 28877994]; SORBS2 (IntAct) [PMID 28877994]; SORBS3 (IntAct) [PMID 28877994]; SORD (IntAct) [PMID 28877994]; SOX2 (IntAct/BioGRID) [PMID 23667531]; SP110 (BioGRID) [PMID 31753913]; SPATS2L (IntAct/BioGRID) [PMID 26496610].
SET interacts with SPECC1 (IntAct) [PMID 28877994]; SPECC1L (IntAct) [PMID 28877994]; SPINT1 (IntAct) [PMID 28877994]; SPRED1 (IntAct) [PMID 32814053]; SPTAN1 (IntAct) [PMID 28877994]; SPTBN1 (IntAct) [PMID 28877994]; SQSTM1 (IntAct) [PMID 28877994]; SRC (IntAct) [PMID 28877994]; SRRM2 (IntAct) [PMID 28877994]; SRRT (IntAct) [PMID 28877994]; SSB (IntAct) [PMID 28877994]; SSR1 (IntAct) [PMID 28877994]; STARD10 (IntAct) [PMID 28877994]; STOML2 (IntAct) [PMID 28877994]; STON2 (IntAct) [PMID 28877994]; STRAP (IntAct) [PMID 28877994]; STUB1 (IntAct) [PMID 28877994]; STX3 (IntAct) [PMID 28877994]; SUB1 (BioGRID) [PMID 26344197]; SUGP1 (IntAct) [PMID 28877994]; SUGT1 (IntAct) [PMID 28877994]; SUMO2 (BioGRID) [PMID 24981860]; SUPT5H (BioGRID) [PMID 22863883]; SUZ12 (BioGRID) [PMID 27634302]; SWAP70 (BioGRID) [PMID 22863883].
SET interacts with SYNCRIP (IntAct) [PMID 28877994]; SYNJ1 (IntAct) [PMID 28877994]; SYNPO (IntAct) [PMID 28877994]; TAF1A (IntAct/BioGRID/HPRD) [PMID 11163245, 17318177]; TAF1B (IntAct) [PMID 17318177]; TAF1C (IntAct) [PMID 17318177]; TAGLN (IntAct) [PMID 32774160]; TALDO1 (IntAct) [PMID 28877994]; TARDBP (IntAct) [PMID 28877994]; TARS1 (BioGRID) [PMID 22863883]; TBC1D2 (IntAct) [PMID 28877994]; TBC1D4 (IntAct) [PMID 28877994]; TBL1XR1 (IntAct) [PMID 28877994]; TBL2 (IntAct) [PMID 28877994]; TBP (IntAct) [PMID 17318177]; TCEA1 (IntAct) [PMID 28877994]; TCOF1 (IntAct) [PMID 28877994]; TERF1 (IntAct/BioGRID) [PMID 21044950]; TERF2 (IntAct/BioGRID) [PMID 21044950]; TERF2IP (IntAct/BioGRID) [PMID 21044950]; TEX35 (IntAct/BioGRID) [PMID 32296183]; TFAM (IntAct/BioGRID) [PMID 24981860]; TFE3 (IntAct) [PMID 17353931]; TFG (IntAct/HPRD) [PMID 16212417, 28877994]; TFRC (IntAct) [PMID 28877994].
SET interacts with TGM2 (HPRD) [PMID 16212417]; THAP7 (IntAct/BioGRID/HPRD) [PMID 16189514, 21988832, 25416956, 31515488, 32296183]; THG1L (IntAct) [PMID 28877994]; THOC6 (IntAct) [PMID 28877994]; TIGAR (BioGRID) [PMID 27626385]; TIMM50 (IntAct) [PMID 28877994]; TJP1 (IntAct) [PMID 28877994]; TJP2 (IntAct) [PMID 28877994]; TJP3 (IntAct) [PMID 28877994]; TLE5 (IntAct/BioGRID) [PMID 32296183]; TMEM43 (IntAct) [PMID 28877994]; TMOD1 (IntAct) [PMID 28877994]; TMOD3 (IntAct) [PMID 28877994]; TMPO (IntAct) [PMID 28877994]; TNIK (IntAct) [PMID 17353931]; TNIP1 (IntAct/BioGRID) [PMID 30561431]; TNIP2 (BioGRID) [PMID 27609421]; TNKS1BP1 (IntAct) [PMID 28877994]; TNRC6A (IntAct) [PMID 28877994]; TNRC6B (IntAct) [PMID 28877994]; TOM1 (IntAct) [PMID 28877994]; TOMM40 (IntAct) [PMID 28877994]; TOP2A (HPRD) [PMID 14759373]; TOPBP1 (BioGRID) [PMID 33010150]; TP53 (BioGRID) [PMID 21911363, 27626385, 32807901].
SET interacts with TPM1 (IntAct) [PMID 28877994]; TRAF6 (IntAct) [PMID 17353931]; TREX1 (BioGRID) [PMID 16818237]; TRIM23 (IntAct/BioGRID) [PMID 28514442, 33961781]; TRIM24 (BioGRID) [PMID 31753913]; TRIM28 (IntAct/BioGRID) [PMID 25818296, 28877994, 35271311]; TRIM4 (BioGRID) [PMID 35843886]; TRIM55 (BioGRID) [PMID 31391242]; TRIM63 (BioGRID) [PMID 31391242]; TRIM67 (BioGRID) [PMID 36215168]; TRIOBP (IntAct) [PMID 28877994]; TSPYL1 (IntAct/BioGRID) [PMID 24981860]; TSPYL2 (IntAct/BioGRID) [PMID 28514442, 33961781]; TUBA1B (IntAct) [PMID 28877994]; TUFM (IntAct) [PMID 28877994]; TWF1 (IntAct) [PMID 28877994]; TWF2 (IntAct) [PMID 28877994]; UACA (IntAct) [PMID 28877994]; UBB (IntAct) [PMID 28877994]; UBE2M (BioGRID) [PMID 28581483]; UBE2O (BioGRID) [PMID 36273042]; UBE3A (BioGRID) [PMID 31329371]; UBR5 (BioGRID) [PMID 26344197]; UBTF (IntAct) [PMID 17318177]; UBXN1 (IntAct) [PMID 28877994].
SET interacts with UCHL5 (BioGRID) [PMID 21800051]; UGP2 (BioGRID) [PMID 22863883]; UNC45A (IntAct) [PMID 28877994]; USP17L2 (IntAct/BioGRID) [PMID 19615732]; USP46 (IntAct/BioGRID) [PMID 19615732]; USP5 (IntAct) [PMID 28877994]; USP7 (IntAct) [PMID 28877994]; UTP23 (BioGRID) [PMID 33961781]; VCL (IntAct) [PMID 28877994]; VCP (IntAct/BioGRID) [PMID 28877994, 35562734]; VHL (IntAct) [PMID 17353931]; VIL1 (IntAct) [PMID 28877994]; VIRMA (BioGRID) [PMID 29507755]; VPS26A (IntAct) [PMID 28877994]; VPS37B (IntAct) [PMID 28877994]; VPS72 (BioGRID) [PMID 26344197]; VTA1 (IntAct) [PMID 28877994]; WDR1 (IntAct) [PMID 28877994]; WDR18 (IntAct) [PMID 28877994]; WDR46 (IntAct/BioGRID) [PMID 24981860]; WDR48 (IntAct/BioGRID) [PMID 19615732]; WDR5 (IntAct) [PMID 28877994]; WDR77 (IntAct) [PMID 28877994]; WDR82 (IntAct) [PMID 28877994]; XPO1 (BioGRID) [PMID 15239126].
SET interacts with XRCC1 (IntAct) [PMID 28877994]; XRCC5 (IntAct/HPRD) [PMID 16212417, 28877994]; XRCC6 (IntAct/BioGRID) [PMID 22863883, 27626385, 28877994, 30585729]; XRN1 (IntAct) [PMID 28877994]; XRN2 (IntAct) [PMID 28877994]; YAP1 (IntAct) [PMID 28877994]; YBX1 (IntAct) [PMID 28877994]; YES1 (IntAct) [PMID 28877994]; YWHAE (IntAct) [PMID 28877994]; YWHAG (IntAct) [PMID 32814053]; YWHAZ (IntAct) [PMID 15161933]; ZBED1 (IntAct) [PMID 28877994]; ZC3H18 (BioGRID) [PMID 29298432]; ZCCHC3 (IntAct) [PMID 28877994]; ZDBF2 (IntAct/BioGRID) [PMID 28514442, 33961781]; ZFP91 (BioGRID) [PMID 33961781]; ZNF17 (IntAct/BioGRID) [PMID 32296183]; ZNF330 (BioGRID) [PMID 34079125]; ZNF438 (IntAct/BioGRID) [PMID 32296183]; ZNF443 (HPRD) [PMID 11231286]; ZNF703 (IntAct) [PMID 28877994]; ZNF85 (IntAct/BioGRID) [PMID 32296183]; ZRANB1 (BioGRID) [PMID 35944360].
SET is in a complex with ACTB (CORUM) [PMID 29106904]; CTCF (CORUM) [PMID 14759373]; MARCKSL1 (CORUM) [PMID 29106904]; PTMA (CORUM) [PMID 29106904].